Organism: Homo sapiens
Source: miEAA, NPInter mature

microRNAs (23):
hsa-miR-543, hsa-miR-4295, hsa-miR-301a-3p, hsa-miR-887-3p, hsa-miR-130a-3p, hsa-miR-187-3p, hsa-miR-3074-3p, hsa-miR-569, hsa-miR-7-2-3p, hsa-miR-3164, hsa-miR-454-3p, hsa-miR-2054, hsa-miR-383-5p, hsa-miR-641, hsa-miR-1283, hsa-miR-552-3p, hsa-miR-708-3p, hsa-miR-2053, hsa-miR-301b-3p, hsa-miR-34b-3p, hsa-miR-34c-3p, hsa-miR-759, hsa-miR-130b-3p

microRNA set: LPPR1
